Gene list: HP_ADRENAL_HYPOPLASIA
Species: Homo sapiens
Database: MSigDB 2026.2.Hs, Human Phenotype Ontology
Description: Adrenal hypoplasia. Developmental hypoplasia of the adrenal glands. [https://orcid.org/0000-0002-0736-9199]
Exact source: HP:0000835

Members (36):
- ABCD1 (ATP binding cassette subfamily D member 1)
- ADH5 (alcohol dehydrogenase 5 (class III), chi polypeptide)
- BCAP31 (B cell receptor associated protein 31)
- BMP4 (bone morphogenetic protein 4)
- CCDC22 (CCC complex scaffolding subunit CCDC22)
- CDKN1C (cyclin dependent kinase inhibitor 1C)
- CDON (cell adhesion associated, oncogene regulated)
- CILK1 (ciliogenesis associated kinase 1)
- CYP11A1 (cytochrome P450 family 11 subfamily A member 1)
- DPYSL5 (dihydropyrimidinase like 5)
- GLI3 (GLI family zinc finger 3)
- GPR161 (G protein-coupled receptor 161)
- HESX1 (HESX homeobox 1)
- LHX4 (LIM homeobox 4)
- LMNA (lamin A/C)
- LTBP4 (latent transforming growth factor beta binding protein 4)
- MKS1 (MKS transition zone complex subunit 1)
- MTHFR (methylenetetrahydrofolate reductase)
- NR0B1 (nuclear receptor subfamily 0 group B member 1)
- NSDHL (NAD(P) dependent 3-beta-hydroxysteroid dehydrogenase NSDHL)
- PEX1 (peroxisomal biogenesis factor 1)
- POLE (DNA polymerase epsilon, catalytic subunit)
- POMC (proopiomelanocortin)
- PROKR2 (prokineticin receptor 2)
- ROBO1 (roundabout guidance receptor 1)
- SAMD9 (sterile alpha motif domain containing 9)
- SIX3 (SIX homeobox 3)
- TBC1D32 (TBC1 domain family member 32)
- TBC1D7 (TBC1 domain family member 7)
- TBX19 (T-box transcription factor 19)
- VANGL2 (VANGL planar cell polarity protein 2)
- VPS35L (VPS35 endosomal protein sorting factor like)
- WASHC5 (WASH complex subunit 5)
- WDR11 (WD repeat domain 11)
- ZMPSTE24 (zinc metallopeptidase STE24)
- ZRSR2 (zinc finger CCCH-type, RNA binding motif and serine/arginine rich 2)
